Organism: Homo sapiens
Source: Enrichr library DepMap WG CRISPR Screens Broad CellLines 2019
Set type: genes whose CRISPR knockout reduces the fitness of a cancer cell line
Resource: https://depmap.org/

Genes (312):
RGR TAMALIN STK40 CLTCL1 NDUFA5 TUBA1A TANK HJV KRAS CRYGB RPIA RRAD CEP55 ZNF335 NDUFS1 SSC4D SPACDR ATP6V0D1 SOX9 MYO18A MDC1 UQCC2 MRPL44 CS KCNJ3
COA6 TMEM97 RPL22L1 NTN5 AIFM3 CCDC6 IHH IFNLR1 PTGER3 DMKN DLST ALPI MRM2 DDX39B SPDYC RHBDF2 NPM3 SLC1A5 KCNJ9 PCDHGA12 CIT HOXD4 MRPL46 SOX10 HAS2
RPL26L1 CLK2 HNRNPUL2 NPC1L1 KRT85 ACOXL SPNS1 CYB561D2 WDR62 SMG9 LHX1 ACACA C12orf56 MRPL1 OR1L6 ANG YTHDF2 CDH5 TRMT10C GTF2A1L CSNK1E GFM2 CCDC93 ATIC FUT2
LRRC32 STAM2 PHF23 DDX19B KRT79 RIMKLB ATPAF1 MRPS2 GADD45GIP1 STAB1 KMT5A DACT3 COA5 CCDC74B UXS1 EPC2 MTHFD2L IBA57 PRAMEF12 PF4 TSSK4 NSD1 HAO2 AIP COG7
FSAF1 CYP4F2 GATC HNF1B OR4M1 NAALADL1 FOXL2 ALG8 FAM186B RTN3 ZNF133 RIPK3 NLRC5 WARS2 VPS16 MTG1 DPPA5 RIF1 ZC3H13 COX10 UBIAD1 GPAT2 GTPBP10 AHCYL1 CENPP
PRR13 UBE2S AQP2 ARMC6 PRR22 ZDHHC22 CYTH4 KRTAP4-11 PEX16 ECH1 TWF1 IL1B INTS12 CREBBP ANTXRL TUBD1 C19orf44 MRM3 OST4 CCDC106 NFE2L2 ARIH2 CTTN USE1 HNRNPA1L2
IFNL3 SPRING1 FIG4 ZNF469 SDHAF1 PMM2 AMPD1 EAF1 GFUS FOXD3 RFFL SELENOH DOLPP1 SH3YL1 CLPB AIMP1 EMP2 ANKRD35 KLF7 BEST2 MRPL23 MRPS30 FLII HNRNPA3 ECHDC2
CCP110 ARHGEF40 GRIN3A CAMLG BAG6 CFAP97D1 MRPL48 CRYBA1 ALKBH7 DPPA2 TRNAU1AP SPTAN1 NDUFB2 RABL2A VMAC LIMS1 ITGAV SLC35E2A KLHL40 DPH1 SLC25A28 PARD3 ZNRD2 SACS PIK3CA
FAHD2A PDPR ODF4 TTL TEKT2 BLTP2 FGD5 SCN3B TERF2IP SBF2 MRPL22 ZNF74 NPIPB5 ST6GALNAC6 GABPB2 OVGP1 NDUFA10 SKOR2 KREMEN2 P4HTM FAM20A LTB4R2 INO80B YIF1A SYNGR2
TM6SF2 GUCA2A BBS9 USP35 HDGFL2 MED31 CD5 KCNJ12 MGAT1 ATP13A2 LPCAT3 LYSMD1 TEAD1 RHEB ALX3 MTERF4 MRPL24 HIF1AN ATP10B GSTA2 KLC3 HSPB7 AKR7A3 COQ7 ARL5C
RHOF POLR1G SHC1 ELOVL3 OR2G6 ADNP CDK4 ZNF593 DDN MYBPHL TJP1 ADAT3 B3GNT9 CORO6 ELP4 C11orf24 HM13 ATP5PB RAB18 NUSAP1 KRT17 RNASEH2A MLH1 POMP XTBD1
TOMM70 SYN3 FOXE1 DHX38 NEMF GTF3C3 BET1 RPP25L SERGEF NHEJ1 UQCC1 TSC2 SPICE1 OR10T2 MYCT1 YWHAG NDUFB3 KRTAP10-9 MLLT6 FBXW11 TRMT1 PALB2 TMA7 PXN HMGN1
VPS72 OPA1 TMEM230 TBP FOXP1 SGSM1 GTF2I ARID2 GLTP BCAN GALNT16 ZSWIM5

Gene list: HEC-1-A
